# abnormal kidney iron level

Organism: Mus musculus
Source: Mouse Genome Informatics, Mammalian Phenotype annotations of single-gene genotypes

anomaly in the amount of iron present in the kidney tissue

Genes whose perturbation gives this phenotype (1):
- Ank1 (ankyrin 1, erythroid): Ank1<nb>/Ank1<nb> PMID:1391963

Further genes annotated to more specific terms (14):
- Klf1 (Kruppel-like transcription factor 1 (erythroid))
- Add2 (adducin 2)
- Hyal2 (hyaluronoglucosaminidase 2)
- Slc40a1 (solute carrier family 40 (iron-regulated transporter), member 1)
- Spta1 (spectrin alpha, erythrocytic 1)
- Hbb (hemoglobin beta chain complex)
- Epb41 (erythrocyte membrane protein band 4.1)
- Hk1 (hexokinase 1)
- Hp (haptoglobin)
- Sptb (spectrin beta, erythrocytic)
- Hjv (hemojuvelin BMP co-receptor)
- Ireb2 (iron responsive element binding protein 2)
- Hpx (hemopexin)
- Slc38a2 (solute carrier family 38, member 2)

Identifier: MP:0008742
Synonyms: abnormal renal iron level
Parent terms: is a abnormal iron level; is a abnormal kidney morphology
Child terms with annotated genes: increased kidney iron level (15)
